Set: PMC9085232-aging-14-204018-s001.xlsx-up OA Vs FNF-Unnamed 13
Species: Homo sapiens
Database: Enrichr library Rummagene signatures
Study: PMC9085232
Set type: gene sets mined from supplementary tables of open-access papers
Resource: https://rummagene.com/

Labelled up (106):
- KHDC4 (KH domain containing 4, pre-mRNA splicing factor)
- L3MBTL2 (L3MBTL histone methyl-lysine binding protein 2)
- TXN2 (thioredoxin 2)
- TM7SF3 (transmembrane 7 superfamily member 3)
- RPS6KA1 (ribosomal protein S6 kinase A1)
- TPCN1 (two pore segment channel 1)
- ERCC2 (ERCC excision repair 2, TFIIH core complex helicase subunit)
- TBCK (TBC1 domain containing kinase)
- SLIT3 (slit guidance ligand 3)
- FAM169A (family with sequence similarity 169 member A)
- CASTOR2 (cytosolic arginine sensor for mTORC1 subunit 2)
- BORCS8-MEF2B (BORCS8-MEF2B readthrough)
- GPI (glucose-6-phosphate isomerase)
- PCNX1 (pecanex 1)
- NRF1 (nuclear respiratory factor 1)
- ARL15 (ARF like GTPase 15)
- ANKRD17 (ankyrin repeat domain 17)
- PRKCB (protein kinase C beta)
- CNPY3 (canopy FGF signaling regulator 3)
- PLPP4 (phospholipid phosphatase 4)
- AXIN1 (axin 1)
- MARCHF1 (membrane associated ring-CH-type finger 1)
- KAT7 (lysine acetyltransferase 7)
- MSI2 (musashi RNA binding protein 2)
- CAPRIN1 (cell cycle associated protein 1)
- PXYLP1 (2-phosphoxylose phosphatase 1)
- ZDHHC4 (zDHHC palmitoyltransferase 4)
- MYO9B (myosin IXB)
- PICALM (phosphatidylinositol binding clathrin assembly protein)
- ZNF516 (zinc finger protein 516)
- CC2D1A (coiled-coil and C2 domain containing 1A)
- NASP (nuclear autoantigenic sperm protein)
- IFNGR2 (interferon gamma receptor 2)
- POLE (DNA polymerase epsilon, catalytic subunit)
- ANXA2P2 (annexin A2 pseudogene 2)
- CARM1 (coactivator associated arginine methyltransferase 1)
- UCK2 (uridine-cytidine kinase 2)
- YY1AP1 (YY1 associated protein 1)
- EIF2B3 (eukaryotic translation initiation factor 2B subunit gamma)
- CASTOR3P (CASTOR family member 3, pseudogene)
- PRB2 (proline rich protein BstNI subfamily 2)
- ATF7IP (activating transcription factor 7 interacting protein)
- SPIDR (scaffold protein involved in DNA repair)
- MTHFD1L (methylenetetrahydrofolate dehydrogenase (NADP+ dependent) 1 like)
- PRKCI (protein kinase C iota)
- PRH1 (proline rich protein HaeIII subfamily 1)
- STRBP (spermatid perinuclear RNA binding protein)
- NOL10 (nucleolar protein 10)
- ZMYM2 (zinc finger MYM-type containing 2)
- SAMD11 (sterile alpha motif domain containing 11)
- ALDH1A2 (aldehyde dehydrogenase 1 family member A2)
- MYO10 (myosin X)
- VWA8 (von Willebrand factor A domain containing 8)
- ANXA2 (annexin A2)
- GTF2I (general transcription factor IIi)
- SFMBT1 (Scm like with four mbt domains 1)
- CRIM1 (cysteine rich transmembrane BMP regulator 1)
- TRIP13 (thyroid hormone receptor interactor 13)
- RNF10 (ring finger protein 10)
- SLC1A5 (solute carrier family 1 member 5)
- SOX13 (SRY-box transcription factor 13)
- TPTEP2-CSNK1E (TPTEP2-CSNK1E readthrough)
- DNAJB6 (DnaJ heat shock protein family (Hsp40) member B6)
- DCAF1 (DDB1 and CUL4 associated factor 1)
- ATG7 (autophagy related 7)
- TPRA1 (transmembrane protein adipocyte associated 1)
- PRB1 (proline rich protein BstNI subfamily 1)
- SCNM1 (sodium channel modifier 1)
- CSNK1E (casein kinase 1 epsilon)
- PTPRA (protein tyrosine phosphatase receptor type A)
- BBS1 (Bardet-Biedl syndrome 1)
- TADA2A (transcriptional adaptor 2A)
- UNK (unk zinc finger)
- MEF2B (myocyte enhancer factor 2B)
- SRSF5 (serine and arginine rich splicing factor 5)
- RTN4 (reticulon 4)
- ATP2A2 (ATPase sarcoplasmic/endoplasmic reticulum Ca2+ transporting 2)
- ELP2 (elongator acetyltransferase complex subunit 2)
- PRH2 (proline rich protein HaeIII subfamily 2)
- PPP1R12A (protein phosphatase 1 regulatory subunit 12A)
- GRB10 (growth factor receptor bound protein 10)
- CERS6 (ceramide synthase 6)
- DDX17 (DEAD-box helicase 17)
- RBMS3 (RNA binding motif single stranded interacting protein 3)
- PLCD3 (phospholipase C delta 3)
- CCSER2 (coiled-coil serine rich protein 2)
- LRCH3 (leucine rich repeats and calponin homology domain containing 3)
- HADHA (hydroxyacyl-CoA dehydrogenase trifunctional multienzyme complex subunit alpha)
- HECW2 (HECT, C2 and WW domain containing E3 ubiquitin protein ligase 2)
- AFF3 (ALF transcription elongation factor 3)
- GRHPR (glyoxylate and hydroxypyruvate reductase)
- VDAC2 (voltage dependent anion channel 2)
- FAM120B (family with sequence similarity 120 member B)
- GON4L (gon-4 like)
- PRRC2C (proline rich coiled-coil 2C)
- SLC35D4 (solute carrier family 35 member D4)
- SLC38A10 (solute carrier family 38 member 10)
- PWP2 (PWP2 small subunit processome component)
- PRB4 (proline rich protein BstNI subfamily 4)
- SETD2 (SET domain containing 2, histone lysine methyltransferase)
- DNMT1 (DNA methyltransferase 1)
- PRB3 (proline rich protein BstNI subfamily 3)
- MCU (mitochondrial calcium uniporter)
- POLR3C (RNA polymerase III subunit C)
- RASAL2 (RAS protein activator like 2)
- FLNB (filamin B)
